microRNA set: MT1E
Species: Homo sapiens
Database: miEAA, NPInter mature

microRNAs (58):
- hsa-miR-103a-2-5p
- hsa-miR-105-3p
- hsa-miR-107
- hsa-miR-1225-3p
- hsa-miR-1253
- hsa-miR-1271-5p
- hsa-miR-1285-3p
- hsa-miR-1301-3p
- hsa-miR-130a-3p
- hsa-miR-138-2-3p
- hsa-miR-143-3p
- hsa-miR-16-1-3p
- hsa-miR-188-3p
- hsa-miR-195-3p
- hsa-miR-2052
- hsa-miR-2110
- hsa-miR-214-3p
- hsa-miR-219a-1-3p
- hsa-miR-223-3p
- hsa-miR-224-3p
- hsa-miR-23a-3p
- hsa-miR-23b-3p
- hsa-miR-24-2-5p
- hsa-miR-30a-3p
- hsa-miR-30c-1-3p
- hsa-miR-30c-2-3p
- hsa-miR-30d-3p
- hsa-miR-30e-3p
- hsa-miR-3120-3p
- hsa-miR-3154
- hsa-miR-3175
- hsa-miR-3179
- hsa-miR-3192-5p
- hsa-miR-340-3p
- hsa-miR-34a-3p
- hsa-miR-411-3p
- hsa-miR-423-3p
- hsa-miR-424-3p
- hsa-miR-4264
- hsa-miR-4269
- hsa-miR-4271
- hsa-miR-4284
- hsa-miR-4314
- hsa-miR-452-3p
- hsa-miR-497-3p
- hsa-miR-503-3p
- hsa-miR-545-3p
- hsa-miR-548c-3p
- hsa-miR-568
- hsa-miR-612
- hsa-miR-643
- hsa-miR-657
- hsa-miR-661
- hsa-miR-761
- hsa-miR-873-5p
- hsa-miR-935
- hsa-miR-936
- hsa-miR-96-3p
